diencephalon development
Danio rerio, FishEnrichr library Phenotype GeneRIF Predicted zscore

Set type: genes predicted for the term from their co-expression with genes already linked to it

Genes (75):
abrab, adora2aa, aicda, amh, avpr1ab, cc2d2a, cdx1a, cdx1b, celf2, chrna6, crb3a, cxcr2, cyp17a1, cyp19a1a, cyp21a2, dand5, dnaaf11, draxina, emx3, fgf1a, fgf23, fgf5, galr2b, gcgrb, gdnfa,
ghsra, hcrt, hs2st1a, hsp70.3, hsp90aa1.2, ifng1r, kcnip3b, kif7, kitb, ldb2a, lhx4, lmx1bb, mespba, msi2b, mtf1, mul2, musk, myod1, ndr2, nes, neurog3, npas4a, npas4l, nphs1, nr5a1a,
nrarpb, opn4xb, p2rx3a, pax3b, pcdh15a, reep6, rxfp1, scube1, sim1a, smad7, smad9, snai1b, sox17, spred2b, tafazzin, tbx16l, tll1, tnni1a, tph2, unc119a1, wnt3a, zbtb33, zdhhc16a, zic3, znfl1
